Gene set: GOBP_CILIARY_BASAL_BODY_ORGANIZATION
Species: Mus musculus
Database: MSigDB 2026.2.Mm, GO biological process
Description: ciliary basal body organization
Exact source: GO:0032053

Members (7):
Ccdc57 Ccp110 Crocc Dzip1 Foxj1 Rttn Ulk4
